# GO0051637 gram positive bacterial cell surface binding

Organism: Homo sapiens
Source: miEAA, miRWalk GO mature

microRNAs (10):
hsa-miR-105-5p, hsa-miR-106b-5p, hsa-miR-146a-5p, hsa-miR-155-5p, hsa-miR-186-5p, hsa-miR-19a-3p, hsa-miR-19b-3p, hsa-miR-22-3p, hsa-miR-26b-5p, hsa-miR-335-5p
